Gene list: positive regulation of gene expression, epigenetic
Species: Homo sapiens
Database: Harmonizome dataset GO Biological Process Annotations 2015
Description: Any epigenetic process that activates or increases the rate of gene expression. (Gene Ontology, GO_0045815)
Link: http://amigo.geneontology.org/amigo/term/GO:0045815
Set type: biological process

Genes (19):
AICDA, APOBEC1, ARID1A, ARID1B, ASF1A, ATAD2, ATAD2B, BAZ1B, CHEK1, HMGA1, KMT2B, MACROH2A1, PADI2, PHF2, PHF8, SLC50A1, SMARCD1, TET1, WBP2
